Relations of Homo sapiens RALA in curated interaction databases, through Pathway Commons

RALA interacts with ABCA7 (HPRD) [PMID 15592429]; ABCE1 (BioGRID) [PMID 25659154]; ACTB (IntAct/BioGRID) [PMID 26496610]; AKR7A2 (IntAct/BioGRID) [PMID 26496610]; ANKRD13A (BioGRID) [PMID 33961781]; ANKRD13D (BioGRID) [PMID 33961781]; ANLN (BioGRID) [PMID 31586073]; AP4M1 (IntAct/BioGRID) [PMID 26496610]; ARF1 (BioGRID/HPRD) [PMID 9688545, 12509462]; ARF6 (BioGRID) [PMID 12509462, 34079125]; ATP5PF (IntAct/BioGRID) [PMID 26496610]; ATP6AP2 (IntAct/BioGRID) [PMID 26496610]; BECN1 (IntAct) [PMID 21241894]; BIRC3 (BioGRID) [PMID 30948266]; CALM1 (BioGRID/HPRD) [PMID 9188503, 12034722, 15817490, 35271311]; CALM2 (IntAct/BioGRID/HPRD) [PMID 9188503, 12034722, 15817490, 35271311]; CALM3 (BioGRID/HPRD) [PMID 9188503, 12034722, 15817490, 35271311]; CCDC8 (BioGRID) [PMID 24711643]; CCND1 (IntAct) [PMID 21242975]; CDC42 (BioGRID) [PMID 31871319]; CEP55 (IntAct/BioGRID) [PMID 26496610]; CFTR (IntAct) [PMID 29924966, 36012204]; CNKSR2 (BioGRID/HPRD) [PMID 14597674]; CTCF (IntAct/BioGRID) [PMID 24725430]; CUL7 (BioGRID) [PMID 24711643].
RALA interacts with CXCR4 (BioGRID) [PMID 30948266]; CYB5R3 (BioGRID) [PMID 31536960]; DDN (IntAct/BioGRID) [PMID 30021884]; DNAJB11 (IntAct/BioGRID) [PMID 30021884]; EGFR (IntAct) [PMID 25594178]; ELAVL1 (BioGRID) [PMID 19322201]; EMC1 (BioGRID) [PMID 27342126]; ESR2 (BioGRID) [PMID 29509190]; EXOC1 (HPRD) [PMID 11406615]; EXOC2 (BIND/BioGRID/HPRD) [PMID 12624092, 12839989, 14525976, 15920473, 21241894]; EXOC3 (HPRD) [PMID 11406615]; EXOC4 (HPRD) [PMID 11406615]; EXOC5 (HPRD) [PMID 11406615]; EXOC6B (HPRD) [PMID 11406615]; EXOC7 (HPRD) [PMID 11406615]; EXOC8 (BioGRID/HPRD) [PMID 14525976]; FAM3C (BioGRID) [PMID 22939629]; FBH1 (IntAct/BioGRID) [PMID 26496610]; FLNA (BioGRID/HPRD) [PMID 10051605]; FLNB (IntAct/BioGRID) [PMID 26496610]; GLS2 (BioGRID) [PMID 11167825]; GPT (IntAct/BioGRID) [PMID 26496610]; HADHB (BioGRID) [PMID 31536960]; HASPIN (IntAct/BioGRID) [PMID 32707033]; HDAC6 (BioGRID) [PMID 35676659].
RALA interacts with HNRNPL (BioGRID) [PMID 28611215]; HRAS (IntAct/BioGRID) [PMID 19222999, 30194290, 30639242]; HSCB (IntAct/BioGRID) [PMID 28380382]; HSPB1 (IntAct/BioGRID) [PMID 25277244]; ILF3 (BioGRID) [PMID 22939629]; INTS7 (IntAct/BioGRID) [PMID 26496610]; KCNK3 (IntAct) [PMID 36012204]; KIAA2013 (IntAct/BioGRID) [PMID 26496610]; KIF14 (BioGRID) [PMID 31586073]; KRAS (IntAct/BioGRID) [PMID 30194290, 30639242]; LAMP2 (BioGRID) [PMID 34079125]; LAMTOR3 (BioGRID) [PMID 22939629]; LGALS9 (BioGRID) [PMID 31995728]; LIMA1 (IntAct/BioGRID) [PMID 26496610]; LSM2 (BioGRID) [PMID 24056301]; MAPT (IntAct) [PMID 35063084]; MARCKSL1 (BioGRID) [PMID 22939629]; MCM5 (IntAct/BioGRID) [PMID 26496610]; MMGT1 (BioGRID) [PMID 27342126]; MPV17 (BioGRID) [PMID 22939629]; MSLN (BioGRID) [PMID 22939629]; MYC (BioGRID) [PMID 35013218]; MYH10 (BioGRID) [PMID 22939629]; MYH9 (BioGRID) [PMID 22939629]; MYO1C (IntAct/BioGRID) [PMID 26496610].
RALA interacts with MYO1G (BioGRID) [PMID 22939629]; NCAPD3 (IntAct) [PMID 29028794]; NDUFS6 (BioGRID) [PMID 22939629]; NIPSNAP2 (BioGRID) [PMID 31536960]; NONO (BioGRID) [PMID 22939629]; NOS1AP (IntAct/BioGRID) [PMID 26496610]; NPC1 (BioGRID) [PMID 33144569]; NRAS (IntAct/BioGRID) [PMID 30194290, 30639242]; NTRK1 (BioGRID) [PMID 25921289]; PIH1D2 (BioGRID) [PMID 24056301]; PLCD1 (BioGRID/HPRD) [PMID 15817490]; PLD1 (BioGRID/HPRD) [PMID 9207251, 9688545, 10611224]; PLEKHA2 (BioGRID) [PMID 19786618]; PMAIP1 (BioGRID) [PMID 32913203]; PPP2CA (BioGRID) [PMID 17540176]; PPP2R1B (IntAct/BioGRID/HPRD) [PMID 17540176]; PRKN (BioGRID) [PMID 35256949]; PRNP (IntAct/BioGRID) [PMID 29791485]; RAB34 (BioGRID) [PMID 24056301]; RAB8B (HPRD) [PMID 10889189]; RAF1 (BioGRID) [PMID 36244648]; RALB (IntAct) [PMID 21241894]; RALBP1 (BIND/IntAct/BioGRID/HPRD) [PMID 7623849, 7673236, 9422736, 10364219, 14525976, 15592429 and 4 more]; RALGPS1 (BioGRID/HPRD) [PMID 10889189]; RASSF5 (HPRD) [PMID 9488663].
RALA interacts with RBMXL2 (IntAct/BioGRID) [PMID 30021884]; REPS1 (HPRD) [PMID 7623849, 9422736]; REPS2 (HPRD) [PMID 9422736]; RGL2 (BioGRID) [PMID 8939933]; RGL4 (BioGRID/HPRD) [PMID 12874025]; RHOA (BioGRID) [PMID 31871319]; RHOB (BioGRID) [PMID 31871319]; RHOC (BioGRID) [PMID 31871319]; RHOF (IntAct/BioGRID) [PMID 26496610]; RHOJ (BioGRID) [PMID 31871319]; RYBP (IntAct/BioGRID) [PMID 34316702]; SLC16A1 (BioGRID) [PMID 35271311]; SLC25A41 (BioGRID) [PMID 26186194]; SMAD4 (IntAct/BioGRID/HPRD) [PMID 15231748]; SMC3 (IntAct/BioGRID) [PMID 30021884]; TRIM25 (BioGRID) [PMID 29117863]; TRIM67 (BioGRID) [PMID 36215168]; TSC2 (BioGRID) [PMID 12842888]; UBQLN1 (BioGRID) [PMID 33277362]; USP14 (BioGRID) [PMID 30425250]; USP33 (BioGRID) [PMID 24056301]; VPS4B (IntAct/BioGRID) [PMID 26496610]; YBX3 (BIND) [PMID 15592429]; ZBTB10 (IntAct/BioGRID) [PMID 30021884]; ZBTB18 (IntAct) [PMID 35800763].
RALA interacts with ZDHHC5 (IntAct) [PMID 31402609]; ZNHIT3 (IntAct/BioGRID) [PMID 26496610]; ZRANB1 (BioGRID) [PMID 35944360].